# ZNF613 (zinc finger protein 613)

Organism: Homo sapiens
Source: ChEA3 tissue library, pancreas
Content: genes co-expressed with the factor in samples of this tissue

Co-expressed genes (300):
ZNF180, OBI1, ZNF443, ZNF416, ZNF45, DCUN1D1, ZNF235, ZNF649, ZNF184, C3orf38, COP1, GTF2E1, ZNF14, CRNKL1, ZNF17, SIKE1, UBA3, ZNF286A, ZSCAN16, MAP2K4, ARMC8, NFXL1, DDX20, ZNF670, BLOC1S5,
MFAP1, TMLHE, ZCCHC4, PPWD1, OXNAD1, RP11-15H20.8, GIN1, RNF34, DNAJA2, STRADB, XRCC4, MINDY3, NFYB, ZNF614, SNX2, LEO1, CAPZA1, PARG, SNX6, EIF4E2, FSBP, TTC1, ZNF879, SRP9, ZSCAN32,
CCDC43, NSUN3, SIRAL1, TXNDC16, MED6, ZNF260, PPIL4, MRPS31P4, MAK16, RARS2, ZNF627, NUP50, SAR1A, NOL11, ASB7, CPSF3, OSBPL9, SHQ1, CAAP1, ZNF845, ZNF143, H4C11, HNRNPLL, ZNF350, MAT2B,
RTN4IP1, ZNF852, NUP54, CARNMT1, ASF1A, PRPF38A, ABRAXAS2, ACAA2, ZBED8L, VRK1, HDAC8, ZNF267, ZNF57, ZNF615, ILF2, KATNA1, AL022067.1, RBM45, ZFX, MSANTD3-TMEFF1, RIOK1, PSMD10, ZNF816, TRNT1, PDCD10,
TGDS, SPAST, TBL1XR1, ABHD17B, GABPA, WDR20, SUV39H2, ZNF222, SMARCAD1, ATP5PB, GTF2B, H2AC13, QRSL1, GPN1, RAPGEF6, POLR3C, ZNF79, PRDX6, GTF2H2B, GPHRB, LL22NC03-80A10.6, RIOK2, ADPRM, ZCCHC10, H2AC7,
TENT2, TRMT61B, MRPL50, RP2, AP000275.65, THAP1, CRHBP, ZNF625-ZNF20, RBM18, ZNF227, MAP3K7, VDAC3, VIPAS39, RPL5, MB21D2, CREB1, KBTBD8, PUS10, ZNF616, RARS1, CEP19, MRPS9, FAM117B, RAP2A, POLR1F,
ATG4C, NAA35, RO60, ADH5, CASP3, SRR, UCHL5, MBLAC2, POLR2M, ZNF155, VPS45, ORC3, NUP35, GSKIP, CDC123, METTL18, AASDHPPT, TIGAR, ATG5, DRG1, ZMYM4, DCPH1, VPS4B, HSPA14, HYCC1,
NRBF2, H2BC10, SLC35G1, ZNF35, FASTKD3, COPS3, MTRF1L, ZNF564, C4orf46, DYNC1LI1, ZKSCAN4, ZNF559-ZNF177, TAF1A, CNOT8, H2BC7, FIG4, LRRC40, DCUN1D4, OSBPL8, CWC27, ZNF140, DERA, H3C12, RMI1, CDC73,
RAP1GDS1, C18orf54, RPAP3, NAT1, BMP2K, AGL, PRKD3, ZNF134, CTC-487M23.8, H4C9, FBXO38, GDI2, VTI1B, DCAF6, TRAPPC13, LIPC, ZNF253, PSMA6, TCAIM, OIT3, INTS12, TET1, RNF2, S100Z, RP11-717K11.2,
BZW1P2, UBLCP1, RMND1, RP11-849F2.7, SNRNP40, HAUS1, NCBP1, CSTF3, MRPL35, BRCC3, STX6, CWC22, TRIAP1, TMEM167A, ERCC8, GLMN, TDRD7, SRFBP1, PSMA4, H2BC13, FMO4, H1-5, RP11-366M4.11, RNF138, PPID,
HIGD1A, ATE1, C5orf22, TCF12, ZNF81, LYSMD3, VTA1, TRIT1, HELQ, FBXO30, PEX3, MYCBP, HDX, GTF2A1, HAUS6, ZNF510, SCYL2, PPP2R3C, PLA2G12B, PLAA, CDK8, TIGD4, CDKL3, MIOS, ZCCHC17,
SP4, ZNF232, APAF1, SET, SRSF3, AP5M1, FRG1, GNAI3, TRIM23, ZNF624, ABCB7, COL25A1, RPS23, FLRT3, MEX3C, TXNDC9, ZNF256, BTBD10, TRAPPC6B, CGA, NEDD1, WDR41, OMA1, HACL1, KHDRBS2
